Organism: Homo sapiens
Source: MSigDB C2, Enrichment Map gene sets

Genes (11):
- ACTA1 (actin alpha 1, skeletal muscle)
- RAB11A (RAB11A, member RAS oncogene family)
- RAB1A (RAB1A, member RAS oncogene family)
- RAB27A (RAB27A, member RAS oncogene family)
- RAB2A (RAB2A, member RAS oncogene family)
- RAB4A (RAB4A, member RAS oncogene family)
- RAB5A (RAB5A, member RAS oncogene family)
- RAB6C (RAB6C, member RAS oncogene family)
- RAB7A (RAB7A, member RAS oncogene family)
- RAB8A (RAB8A, member RAS oncogene family)
- RAB9A (RAB9A, member RAS oncogene family)

Pathway: BIOCARTA_RAB_PATHWAY
